# maturity-onset diabetes of the young type 3

Organism: Rattus norvegicus
Source: Alliance of Genome Resources disease annotations
Evidence codes: IEA electronic annotation

A maturity-onset diabetes of the young that has material basis in mutation in the HNF1A gene on chromosome 12q24.31.

Associated genes (1):
- Hnf1a (HNF1 homeobox A): implicated via orthology, IEA based on HNF1A (Hsa), Hnf1a (Mmu)

Identifier: DOID:0111102
Synonyms: MODY3; MODY, Type 3
Parent terms: is a maturity-onset diabetes of the young
